SLC2A4 (Homo sapiens): relations recorded in MSigDB transcription factor motif sets

SLC2A4 has its expression controlled by ESRRA; FOXF2; HSF1; ITGAL; MEF2A; NF1; NR1H3; NRF1; PAX4; SF1; SREBF1; SRF; TBP; VDR.